Compounds and their targets, Probes & Drugs
Organism: Homo sapiens
Each line gives the genes, then the name.

PARK7 (inhibitor; covalent) -> PD194986
PARK7 (inhibitor; covalent) -> PD194987
PARK7 (inhibitor; covalent) -> PD194991
PARK7 (inhibitor; covalent; biochemical pActivity 6.91) -> PD194992
PARL (biochemical pActivity 6.8) -> PARL-IN-2
PARL (biochemical pActivity 7.55; cellular pActivity 6.39); GLPG (biochemical pActivity 6.52) -> PARL-IN-1
PARN (biochemical pActivity 4.62); CNOT7 (biochemical pActivity 6.23) -> Caf1-IN-1
PARP1 (biochemical pActivity 4.0) -> INIPARIB
PARP1 (biochemical pActivity 4.0); PARP10 (biochemical pActivity 4.34); PARP11 (biochemical pActivity 5.1) -> CHEMBL1688212 
PARP1 (biochemical pActivity 4.82) -> PD181510
PARP1 (biochemical pActivity 4.85) -> OSM-S-171
PARP1 (biochemical pActivity 4.96) -> PD218310
PARP1 (biochemical pActivity 5.0) -> ISOXAZOLE
PARP1 (biochemical pActivity 5.03) -> PD217010
PARP1 (biochemical pActivity 5.04) -> PD218484
PARP1 (biochemical pActivity 5.04; cellular pActivity 5.1) -> PD181411
PARP1 (biochemical pActivity 5.07) -> CHLORTHENOXAZINE
PARP1 (biochemical pActivity 5.12) -> PD179120
PARP1 (biochemical pActivity 5.15) -> PD218483
PARP1 (biochemical pActivity 5.24) -> PD181374
PARP1 (biochemical pActivity 5.39); PARP2 (biochemical pActivity 5.82); RORC (biochemical pActivity 5.5) -> PD119325
PARP1 (biochemical pActivity 5.43) -> PD181385
PARP1 (biochemical pActivity 5.47) -> PD181482
PARP1 (biochemical pActivity 5.5) -> PD218313
PARP1 (biochemical pActivity 5.51); PARP3 (biochemical pActivity 5.02) -> CHEMBL3092521 
PARP1 (biochemical pActivity 5.58); TNKS2 (biochemical pActivity 4.43) -> Compound 1769-24-0
PARP1 (biochemical pActivity 5.6); PARP3 (biochemical pActivity 5.44) -> ME-0328
PARP1 (biochemical pActivity 5.6); PARP3 (biochemical pActivity 5.66) -> CHEMBL3092523 
PARP1 (biochemical pActivity 5.64) -> PD181386
PARP1 (biochemical pActivity 5.66) -> PD181513
PARP1 (biochemical pActivity 5.71) -> PD218335
PARP1 (biochemical pActivity 5.72) -> Quinoline-8-carboxamide
PARP1 (biochemical pActivity 5.73) -> PD217820
PARP1 (biochemical pActivity 5.82) -> PD217724
PARP1 (biochemical pActivity 5.85); HEXA (biochemical pActivity 4.74) -> PD216867
PARP1 (biochemical pActivity 5.88) -> PD218471
PARP1 (biochemical pActivity 5.96) -> PD179852
PARP1 (biochemical pActivity 5.96) -> PD179966
PARP1 (biochemical pActivity 5.96) -> PD218858
PARP1 (biochemical pActivity 5.97) -> PD217439
